TRMT1 human tf ARCHS4 coexpression
Homo sapiens, Enrichr library ARCHS4 TFs Coexp

Set type: genes whose expression correlates most with the named gene across public RNA-seq samples
Resource: http://amp.pharm.mssm.edu/archs4

Genes (299):
AC002310.11, ADAM15, ADISSP, ADRM1, AK2, AKAP17A, AL078584.1, ALYREF, ANAPC2, AP1B1, APRT, ARFGAP1, ARHGDIA, ARL6IP4, ARMC6, ATAD3A, ATAD3B, ATP13A1, ATXN2L, AUP1, AURKAIP1, AXIN1, BCKDK, BOP1, BSG,
C1QBP, CAD, CAPN15, CCAR2, CCDC124, CCDC86, CCT7, CD320, CDC37, CHERP, CHTF18, CIZ1, CLASRP, CLCN7, CLUH, COASY, COPE, CPSF1, CSNK1G2, CTDNEP1, CTU2, CXXC1, CYBA, CYC1, DAZAP1,
DCAF15, DDX11, DDX12P, DDX39A, DDX54, DDX56, DHX30, DHX34, DHX37, DNM2, DOHH, DPH2, DPP7, DRAP1, DRG2, DUS1L, DUS3L, DYNC2I2, E2F4, EDC4, EEF1D, EEF2, EIF3B, EIF3C, EIF3G,
EIF4G1, EIF4H, EIF5A, ELK1, EMD, ENTR1, FAAP100, FAM236A, FARSA, FASTK, FLII, FPGS, FUS, GCN1, GEMIN4, GFUS, GMPPA, GRWD1, GTPBP6, HDAC10, HDGF, HDHD5, HGS, HMG20B, HNRNPAB,
HNRNPL, HNRNPM, HSF1, IFRD2, IGHV3-41, IGHV3-62, ILF3, IMPDH1, INO80E, INTS1, INTS11, IPO4, IRAK1, IRF2BP1, JADE2, JTB, KAT2A, KDM5C, KEAP1, KHSRP, KLF16, KLHL17, LMF2, LMNB2, LONP1,
LRFN4, LSM4, MAF1, MAP3K14, MAZ, MBD3, MCM2, MCM7, MEN1, METTL26, MOGS, MRGPRX3, MRPL12, MRPL28, MRPL38, MRPL4, MRPS2, MRPS34, MTA1, MTA2, MYBBP1A, NACC1, NAPRT, NCLN, NDOR1,
NDUFV1, NELFB, NEURL4, NME2, NME4, NOC2L, NOL6, NOP14, NOP2, NOP9, NPM3, NSUN2, NUDC, NUP188, NUP210, OAZ1, PA2G4, PDCD11, PES1, PFDN6, PFKL, PGP, PHB1, PHB2, PIEZO1,
PIM3, PKN1, PKN3, PMPCA, POLD1, POLD2, POLG, POLR2E, POLR2KP1, POLRMT, PPAN, PPP1R14B, PPP4C, PPP5C, PPP6R1, PRELID1, PRKCSH, PRMT1, PRPF19, PRSS57, PSMD3, PTBP1, PTGES2, PTPN6, PYCR1,
RALY, RANBP1, RAVER1, RBM14, RBM42, RCC1, RECQL4, REXO1, RHOT2, RNF126, RNF40, RNPS1, RP11-133N21.7, RP11-216L13.21, RP11-927P21.9, RP4-758J24.4, RPL18, RPL29, RPL8, RPS2, RPS2P5, RPS6KA4, RPS9, RPUSD1, RPUSD2,
RRP9, RRS1, SARS2, SART1, SCAF1, SCAND1, SCRIB, SENP3, SF1, SF3A2, SF3B4, SGTA, SLC17A9, SLC25A10, SLC25A6, SLC4A2, SLC75A1, SMARCB1, SMG5, SMPD4, SND1, SNRNP70, SNRPA, SNRPB, SRM,
SRRT, STRN4, STUB1, SUSD3, SYMPK, SZRD1, TACC3, TAF1C, TAGLN2, TBCC, TBL3, TCOF1, TELO2, THOP1, TKT, TMEM109, TMEM160, TMEM259, TMUB1, TOMM40, TRABD, TRAF6, TRAF7, TRAP1, TRIM28,
TRMT2A, TRMT61A, TRPM2, TTC21A, TTLL12, TUFM, TWNK, TYK2, U2AF2, UBE2M, UBTF, URM1, USP19, USP5, VARS1, WASH2P, WDR18, WDR46, WDR5, WDR6, XAB2, ZNF598, ZNF692, ZNF787
